Relations of Homo sapiens MAP3K6 in MSigDB transcription factor motif sets, through Pathway Commons

MAP3K6 has its expression controlled by BACH2; ELK1; GTF3A; JUN; MAZ; PAX4; SP1; TFAP2A; TFAP2C.